cellular response to light stimulus
Drosophila melanogaster, Gene Ontology annotations

Any process that results in a change in state or activity of a cell (in terms of movement, secretion, enzyme production, gene expression, etc.) as a result of a light stimulus, electromagnetic radiation of wavelengths classified as infrared, visible or ultraviolet light.

Identifier: GO:0071482
Parent terms: is a response to light stimulus; is a cellular response to radiation
Child terms with annotated genes: G protein-coupled opsin signaling pathway (12); cellular response to UV (16); cellular response to blue light (1); cellular response to light intensity (3)
Aspect: biological process
Evidence codes: IBA biological aspect of ancestor; IDA direct assay; IMP mutant phenotype

Genes annotated directly (12):
- cry (cryptochrome): involved in, IMP PMID:28489826
- dco (discs overgrown): involved in, IDA PMID:25211129
- ebi (ebi): involved in, IMP PMID:22666340
- inaD (inactivation no afterpotential D): involved in, IMP PMID:21703451
- ninaE (neither inactivation nor afterpotential E): involved in, IMP PMID:28489826; IBA
- norpA (no receptor potential A): involved in, IMP PMID:28489826
- PIP5K59B (Phosphatidylinositol 4-phosphate 5-kinase 59B): involved in, IMP PMID:25633995
- PIP82 (PIP82): involved in, IDA PMID:9697866
- rdgB (retinal degeneration B): involved in, IMP PMID:25633995
- Rh7 (Rhodopsin 7): involved in, IMP PMID:28489826
- tim (timeless): involved in, IMP PMID:9697866
- Ttd14 (TRPL translocation defect 14): involved in, IMP PMID:26509977

Genes annotated directly: involved in, IBA (4):
Rh3, Rh4, Rh5, Rh6

Further genes annotated to more specific terms (25):
TotE, ninaB, trp, stops, Gycalpha99B, TotF, Ekar, Cul4, Galphaq, CG17059, TotA, ninaC, Cds, Gbeta76C, rdgA, TotB, Ih, ninaD, Tsp42Ej, TotZ, TotC, Cam, mus201, Xpac, Ercc1
